Drug targets in DrugBank (Homo sapiens), target genes, then the drug

F2, PRSS1: N-cycloheptylglycyl-N-(4-carbamimidoylbenzyl)-L-prolinamide
F2, PRSS1: N-cyclooctylglycyl-N-(4-carbamimidoylbenzyl)-L-prolinamide
F2: N-{2,2-DIFLUORO-2-[(2R)-PIPERIDIN-2-YL]ETHYL}-2-[2-(1H-1,2,4-TRIAZOL-1-YL)BENZYL][1,3]OXAZOLO[4,5-C]PYRIDIN-4-AMINE
F2: N-{3-METHYL-5-[2-(PYRIDIN-4-YLAMINO)-ETHOXY]-PHENYL}-BENZENESULFONAMIDE
F2: N7-BUTYL-N2-(5-CHLORO-2-METHYLPHENYL)-5-METHYL[1,2,4]TRIAZOLO[1,5-A]PYRIMIDINE-2,7-DIAMINE
F2, TNF, KLK1, F12, PRSS1, ICAM1, F10: Nafamostat
F2: Odiparcil
F2: Proflavine
F2, SERPINC1, F2R, F10: SR-123781A
F2, HPSE, FSHR, RYR1, SIRT5, PLA2G2A, P2RY2: Suramin
F2: TRANS-4-(GUANIDINOMETHYL)-CYCLOHEXANE-L-YL-D-3-CYCLOHEXYLALANYL-L-AZETIDINE-2-YL-D-TYROSINYL-L-HOMOARGININAMIDE
F2, F5: Thrombomodulin Alfa
F2, F9, F10: Turoctocog alfa
F2, F9, VWF, F10: Turoctocog alfa pegol
F2: Ximelagatran
F2, ROCK2, ROCK1, PKIA, PRKACA: Y-27632
F2: [(2R)-1-[(2S)-2-[[(2S,3S)-1-Chloro-6-(diaminomethylideneamino)-2-hydroxyhexan-3-yl]carbamoyl]pyrrolidin-1-yl]-1-oxo-3-phenylpropan-2-yl]azanium
F2: [PHENYLALANINYL-PROLINYL]-[2-(PYRIDIN-4-YLAMINO)-ETHYL]-AMINE
F2: [[CYCLOHEXANESULFONYL-GLYCYL]-3[PYRIDIN-4-YL-AMINOMETHYL]ALANYL]PIPERIDINE
F2: beta-phenyl-D-phenylalanyl-N-propyl-L-prolinamide
F2: methyl L-phenylalaninate
F2: {(2S)-1-[N-(tert-butoxycarbonyl)glycyl]pyrrolidin-2-yl}methyl (3-chlorophenyl)acetate
F2R: Atopaxar
F2R: PZ-128
F2R, PLG: Streptokinase
F2R: Vorapaxar
F3, F7: 2-(4-HYDROXY-5-PHENYL-1H-PYRAZOL-3-YL)-1H-BENZOIMIDAZOLE-5-CARBOXAMIDINE
F3, F7, F10: Anpocogin
F3, F9, F10: Coagulation factor VII human
F3, F10: Coagulation factor VIIa Recombinant Human
F3: Tisotumab vedotin
F3, F7: [2'-HYDROXY-3'-(1H-PYRROLO[3,2-C]PYRIDIN-2-YL)-BIPHENYL-3-YLMETHYL]-UREA
F3, F7: [5-(5-Amino-1H-pyrrolo[3,2-b]pyridin-2-yl)-6-hydroxy-3'-nitro-3-biphenylyl]acetic acid
F7: (2R)-({4-[AMINO(IMINO)METHYL]PHENYL}AMINO){5-ETHOXY-2-FLUORO-3-[(3R)-TETRAHYDROFURAN-3-YLOXY]PHENYL}ACETICACID
F7: 2-[2-ETHANESULFONYLAMINO-3-(1H-INDOL-3-YL)-PROPIONYLAMINO]-PENTANEDIOIC ACID 5-AMIDE 1-(4-CARBAMIM IDOYL-BENZYLAMIDE)
F7: 2-[2-ETHANESULFONYLAMINO-3-(5-PROPOXY-1H-INDOL-3-YL)-PROPIONYLAMINO]-PENTANEDIOIC ACID 5-AMIDE 1-(4-CARBAMIMIDOYL-BENZYLAMIDE)
F7: 3-({1-[3-CARBAMIMIDOYL-1-(4-CARBAMIMIDOYL-BENZYLCARBAMOYL)-PROPYLCARBAMOYL]-2-METHYL-BUTYLSULFAMOYL}-METHYL)-BENZOIC ACID
F7: N-[1-(4-CARBAMIMIDOYL-BENZYLCARBAMOYL)-3-METHYLSULFANYL-PROPYL]-3-HYDROXY-2-PROPOXYAMINO-BUTYRAMID
F8: Damoctocog alfa pegol
F8, FGG, FGB, F11, FGA, F13A1, F13B, F5: Human thrombin
